Organism: Homo sapiens
Source: miEAA, miRPathDB GO Biological process mature

microRNAs (78):
hsa-miR-126-3p, hsa-miR-203a-3p, hsa-miR-1255b-5p, hsa-miR-647, hsa-miR-543, hsa-miR-429, hsa-miR-7-1-3p, hsa-miR-663a, hsa-miR-125a-5p, hsa-miR-6825-3p, hsa-miR-625-3p, hsa-miR-452-5p, hsa-miR-133b, hsa-miR-143-3p, hsa-miR-422a, hsa-miR-155-5p, hsa-miR-106a-5p, hsa-miR-33a-5p, hsa-miR-29c-3p, hsa-miR-34a-5p, hsa-miR-146a-5p, hsa-miR-224-5p, hsa-miR-128-3p, hsa-miR-223-3p, hsa-miR-1181,
hsa-miR-26a-5p, hsa-miR-23a-3p, hsa-miR-125b-1-3p, hsa-miR-181a-5p, hsa-miR-1-3p, hsa-miR-199a-5p, hsa-miR-27a-3p, hsa-miR-153-3p, hsa-miR-297, hsa-miR-376c-3p, hsa-miR-152-3p, hsa-miR-199a-3p, hsa-miR-135a-5p, hsa-miR-448, hsa-miR-1255a, hsa-miR-148a-3p, hsa-miR-140-5p, hsa-miR-101-3p, hsa-miR-34c-5p, hsa-miR-5003-5p, hsa-miR-4456, hsa-miR-205-5p, hsa-miR-630, hsa-miR-29a-3p, hsa-miR-29b-1-5p,
hsa-miR-139-5p, hsa-miR-1178-5p, hsa-miR-200c-3p, hsa-miR-138-5p, hsa-miR-132-3p, hsa-miR-124-3p, hsa-miR-486-5p, hsa-miR-574-3p, hsa-miR-31-3p, hsa-miR-21-5p, hsa-miR-9-5p, hsa-miR-22-3p, hsa-miR-218-5p, hsa-miR-185-5p, hsa-miR-509-3-5p, hsa-miR-145-5p, hsa-miR-451a, hsa-miR-182-5p, hsa-miR-184, hsa-miR-204-5p, hsa-miR-144-3p, hsa-miR-30a-3p, hsa-miR-31-5p, hsa-miR-29b-3p, hsa-miR-23b-3p,
hsa-miR-206, hsa-miR-30a-5p, hsa-miR-200b-3p

microRNA set: positive regulation of cell motility
